# regulation of chromosome organization

Organism: Gallus gallus
Source: Gene Ontology annotations
Aspect: biological process
Evidence codes: IEA electronic annotation

Any process that modulates the frequency, rate or extent of a process involved in the formation, arrangement of constituent parts, or disassembly of a chromosome.

Genes annotated directly: involved in, IEA (10):
ACTL6A, MCRS1, INO80, NFRKB, YY2, ACTR8, ACTR5, INO80C, WAPL, INO80D

Further genes annotated to more specific terms (109):
A0A8V0XUV6 ACD ANAPC1 ANAPC2 ANAPC4 ANAPC5 ANAPC7 ATM ATRX AXIN2 BAZ1B BECN1 BUB1 BUB1B CDC16 CDC23 CDC27 CDC6 CDK2 CDK5RAP2 CENPE CHFR CTNNB1 CTPS1 CUL3
DCP2 DDX11 DHX36 DYNC1LI1 EP300 ERCC4 EXOSC10 FBXO5 FEN1 GEN1 GN3L GNL3 GSG2 HDAC8 HECW2 HNRNPU KAT2B KLHL22 KNTC1 LCMT1 LIG4 MAD1L1 MAD2L1 MAD2L1BP MAPK15
MOS MRE11 MYC NAA10 NABP2 NAT10 NBN NCAPD2 NCAPG NCAPH NDC80 NEK6 NSMCE2 NUMA1 PARN PIF1 PINX1 PLK1 POT1 PRPF4B PTGES3 RAD21 RAD50 RB1 RIOK2
RMI2 RTEL1 SENP6 SKA3 SLF1 SLX4 SMARCA5 SMC2 SMC4 SMC5 SMG1 SMG5 SMG6 SPDL1 STN1 TACC3 TEN1 TERF1 TERF2 TEX14 TNKS TNKS2 TPR TRAPPC12 TRIP13
TTK UPF1 USP44 XRCC3 XRCC5 YLPM1 ZNF207 ZW10 ZWILCH

Identifier: GO:0033044
Synonyms: regulation of chromosome organisation
Parent terms: is a regulation of organelle organization
Regulates: regulates chromosome organization
Child terms with annotated genes: regulation of sister chromatid cohesion (12); regulation of telomere maintenance (45); regulation of sister chromatid segregation (54); regulation of chromosome condensation (9); regulation of kinetochore assembly (2); negative regulation of chromosome organization (48); positive regulation of chromosome organization (40)
